MAPK4 (mitogen-activated protein kinase 4)
Homo sapiens, KEA3, PIPs library

Content: binding partners predicted by PIPs

Interacting proteins (7):
H4C1, LCP2, RAN, RANBP1, SH2D1A, SH2D2A, ZAP70
